Elaphodus cephalophus: curated Gene Ontology annotations
Source: UniProt-GOA
Evidence codes: ISS sequence or structural similarity

mitochondrial inner membrane (cellular component, GO:0005743)
- MT-ND4L (NADH-ubiquinone oxidoreductase chain 4L): located in, ISS

respiratory chain complex I (cellular component, GO:0045271)
- MT-ND4L: part of, ISS

NADH dehydrogenase (ubiquinone) activity (molecular function, GO:0008137)
- MT-ND4L: enables, ISS
